depression
Homo sapiens, Harmonizome dataset GAD Gene-Disease Associations

A condition characterized by pervasive dysphoric mood, loss of interests, and inability to experience pleasure. (Human Phenotype Ontology, HP_0000716)

Set type: disease
Association: gene-disease associations curated from genetic association studies
Measurement: genetic association by data aggregation from genome-wide association and other genetic association studies

Genes (146):
AANAT ABCB1 ACE ADRA2A ADRB2 AGT ALOX5AP APOE AR ASMT ATP6V0A1 ATXN3 AXIN2 BDNF BHLHE40 BHLHE41 BICC1 BMAL1 BMAL2 CACNA1C CD3E CDH13 CDH17 CHAT CHRM2
CLASP2 CLOCK CNR1 CNTF COMT CREB1 CRH CRHR1 CRHR2 CRP CRY1 CRY2 CSNK1E CYP1A2 CYP2C19 CYP2C9 CYP2D6 DAOA DBP DISC1 DRD2 DRD3 DRD4 DTNBP1 DVL2
EIF3F EMX2 EPHB1 FKBP5 FZD3 GAD1 GAD2 GHRL GNB3 GRIA3 GRM7 GRM8 GSK3B GSTM1 GSTT1 HTR1A HTR1B HTR2A HTR2C HTR3A HTR6 IFNAR1 IL1B IL1RN IL6
KCNK2 LEF1 LEP LTA LTA4H MAOA MAPT MCTP2 MIR30E MTHFD1 MTHFR MTR MYO3A MYT1L NFATC2 NFIL3 NLGN1 NPAS2 NPY NR1D1 NR3C1 NRG1 NTRK2 NTRK3 OXTR
P2RX7 PDE11A PDE1A PDE9A PDLIM5 PER1 PER2 PER3 PLA2G4A PON1 PPARG PRKCH PSEN1 PSMB4 PSMD9 PTGS2 RAPGEF3 RGMA RHCG RORA SERPINE1 SLC6A1 SLC6A2 SLC6A3 SLC6A4
SLCO1C1 SLFN12L SOD2 SPR STAT3 SV2B TBX21 TCF4 TGFB1 TIMELESS TNF TP53 TPH1 TPH2 TSC2 TSNAX UCN3 VPS33B WNT7A XBP1 ZEB2
